Organism: Homo sapiens
Source: miEAA, GO Annotations indirect mature

microRNAs (1024):
hsa-miR-186-5p, hsa-miR-4324, hsa-miR-124-3p, hsa-miR-6745, hsa-miR-3622b-3p, hsa-miR-2278, hsa-miR-4766-5p, hsa-miR-6825-5p, hsa-miR-4676-3p, hsa-miR-196a-3p, hsa-miR-4310, hsa-miR-642a-3p, hsa-miR-4742-3p, hsa-miR-3689e, hsa-miR-520d-3p, hsa-miR-1206, hsa-miR-6875-3p, hsa-miR-548au-5p, hsa-miR-632, hsa-miR-4498, hsa-miR-4279, hsa-miR-195-5p, hsa-miR-5706, hsa-miR-6798-5p, hsa-miR-128-2-5p,
hsa-miR-5697, hsa-miR-27a-3p, hsa-miR-760, hsa-miR-548e-5p, hsa-miR-1537-5p, hsa-miR-33a-5p, hsa-miR-3146, hsa-miR-30e-5p, hsa-miR-4729, hsa-miR-196a-5p, hsa-miR-892c-3p, hsa-miR-6779-5p, hsa-miR-485-3p, hsa-miR-302e, hsa-miR-4685-3p, hsa-miR-6715b-5p, hsa-miR-3657, hsa-miR-106a-5p, hsa-miR-4433a-3p, hsa-miR-6503-5p, hsa-miR-548y, hsa-miR-1587, hsa-miR-548t-5p, hsa-miR-365a-3p, hsa-miR-877-5p,
hsa-miR-6811-5p, hsa-miR-99a-5p, hsa-miR-296-5p, hsa-miR-92b-3p, hsa-miR-3191-5p, hsa-miR-921, hsa-miR-142-3p, hsa-miR-23b-3p, hsa-miR-4722-5p, hsa-miR-548az-5p, hsa-miR-6872-3p, hsa-miR-764, hsa-miR-3135a, hsa-miR-127-5p, hsa-miR-3119, hsa-miR-507, hsa-miR-211-3p, hsa-miR-6862-5p, hsa-miR-122b-5p, hsa-miR-199a-3p, hsa-miR-766-3p, hsa-miR-139-3p, hsa-miR-4425, hsa-miR-3689f, hsa-miR-4999-5p,
hsa-miR-19b-2-5p, hsa-miR-1236-3p, hsa-miR-5093, hsa-miR-128-1-5p, hsa-miR-4704-3p, hsa-miR-4283, hsa-miR-4760-5p, hsa-miR-7977, hsa-miR-4789-3p, hsa-miR-1827, hsa-miR-4433a-5p, hsa-miR-4441, hsa-miR-6846-5p, hsa-miR-301a-5p, hsa-miR-15a-5p, hsa-miR-7-2-3p, hsa-miR-1180-3p, hsa-miR-5189-5p, hsa-miR-4727-3p, hsa-miR-6782-5p, hsa-miR-181d-5p, hsa-miR-450a-1-3p, hsa-miR-7162-3p, hsa-miR-6862-3p, hsa-miR-6848-5p,
hsa-miR-1-3p, hsa-miR-377-3p, hsa-miR-20a-5p, hsa-miR-3185, hsa-miR-5193, hsa-miR-1227-3p, hsa-miR-6832-5p, hsa-miR-4458, hsa-miR-1207-5p, hsa-miR-664a-5p, hsa-miR-539-5p, hsa-miR-219a-2-3p, hsa-miR-4313, hsa-miR-1912-3p, hsa-miR-7113-3p, hsa-miR-412-3p, hsa-miR-3202, hsa-miR-6853-3p, hsa-miR-3691-3p, hsa-let-7g-3p, hsa-miR-6864-5p, hsa-miR-6797-5p, hsa-miR-373-3p, hsa-miR-4750-3p, hsa-miR-512-3p,
hsa-miR-4656, hsa-miR-5787, hsa-miR-4253, hsa-miR-875-5p, hsa-miR-29c-5p, hsa-miR-6805-3p, hsa-miR-6793-3p, hsa-miR-5003-3p, hsa-miR-6127, hsa-miR-1294, hsa-miR-5695, hsa-miR-4323, hsa-miR-7106-5p, hsa-miR-1468-3p, hsa-miR-3686, hsa-miR-4784, hsa-miR-6133, hsa-miR-552-3p, hsa-miR-4322, hsa-miR-125a-5p, hsa-miR-193b-5p, hsa-miR-6513-5p, hsa-miR-320a-3p, hsa-miR-96-5p, hsa-miR-548b-5p,
hsa-miR-195-3p, hsa-miR-7107-3p, hsa-miR-4495, hsa-miR-6838-5p, hsa-miR-6809-3p, hsa-miR-3606-5p, hsa-miR-4779, hsa-miR-7162-5p, hsa-miR-425-3p, hsa-miR-4505, hsa-miR-501-5p, hsa-miR-1252-3p, hsa-miR-4641, hsa-miR-595, hsa-miR-3919, hsa-miR-6829-5p, hsa-miR-103a-3p, hsa-miR-3614-3p, hsa-miR-199a-5p, hsa-miR-6860, hsa-miR-30d-5p, hsa-let-7c-3p, hsa-miR-378e, hsa-miR-936, hsa-miR-516b-3p,
hsa-miR-6873-3p, hsa-miR-6819-3p, hsa-miR-10a-5p, hsa-miR-488-5p, hsa-miR-7-5p, hsa-miR-548ap-5p, hsa-miR-588, hsa-miR-6855-5p, hsa-miR-630, hsa-miR-425-5p, hsa-miR-193b-3p, hsa-miR-8084, hsa-miR-4713-5p, hsa-miR-302c-3p, hsa-miR-6134, hsa-miR-4292, hsa-miR-125a-3p, hsa-miR-7157-5p, hsa-miR-4694-3p, hsa-miR-940, hsa-miR-6868-3p, hsa-miR-939-3p, hsa-miR-374b-5p, hsa-miR-548c-3p, hsa-miR-548av-5p,
hsa-miR-6846-3p, hsa-miR-3158-5p, hsa-miR-2113, hsa-miR-1228-3p, hsa-miR-1277-5p, hsa-miR-520a-3p, hsa-miR-662, hsa-miR-548n, hsa-miR-646, hsa-miR-5680, hsa-miR-625-3p, hsa-miR-411-5p, hsa-miR-218-5p, hsa-miR-486-3p, hsa-miR-190a-3p, hsa-miR-16-5p, hsa-miR-143-5p, hsa-miR-331-3p, hsa-miR-6847-5p, hsa-miR-6715b-3p, hsa-miR-4435, hsa-miR-381-3p, hsa-miR-6718-5p, hsa-miR-3173-5p, hsa-miR-450b-5p,
hsa-miR-1248, hsa-miR-520h, hsa-let-7c-5p, hsa-miR-1285-3p, hsa-miR-378d, hsa-miR-603, hsa-miR-21-5p, hsa-miR-642a-5p, hsa-miR-3692-3p, hsa-miR-6877-3p, hsa-miR-6752-3p, hsa-miR-6887-5p, hsa-miR-652-3p, hsa-miR-5688, hsa-miR-6831-5p, hsa-miR-4446-5p, hsa-miR-3664-5p, hsa-miR-4774-3p, hsa-miR-146a-3p, hsa-miR-6754-3p, hsa-miR-1284, hsa-miR-625-5p, hsa-miR-488-3p, hsa-miR-4783-5p, hsa-miR-326,
hsa-miR-3163, hsa-miR-6840-3p, hsa-miR-6785-5p, hsa-miR-494-3p, hsa-miR-19a-5p, hsa-miR-105-5p, hsa-miR-4789-5p, hsa-miR-6881-3p, hsa-miR-6083, hsa-miR-6861-5p, hsa-miR-892c-5p, hsa-miR-342-5p, hsa-miR-3124-3p, hsa-miR-887-5p, hsa-miR-4786-5p, hsa-miR-377-5p, hsa-miR-3622a-5p, hsa-miR-329-3p, hsa-miR-5589-3p, hsa-miR-7114-5p, hsa-miR-145-5p, hsa-miR-4722-3p, hsa-miR-6500-3p, hsa-miR-3620-5p, hsa-miR-6852-5p,
hsa-miR-130b-3p, hsa-miR-4775, hsa-miR-4436a, hsa-miR-455-3p, hsa-miR-1909-3p, hsa-miR-205-5p, hsa-miR-873-3p, hsa-miR-7114-3p, hsa-miR-497-5p, hsa-miR-4651, hsa-miR-532-3p, hsa-miR-520e-3p, hsa-miR-493-5p, hsa-miR-378i, hsa-miR-6783-3p, hsa-miR-363-5p, hsa-miR-6758-5p, hsa-miR-3945, hsa-miR-3652, hsa-miR-6732-3p, hsa-miR-18a-3p, hsa-miR-4709-3p, hsa-miR-6734-5p, hsa-miR-3936, hsa-miR-759,
hsa-miR-3622b-5p, hsa-miR-3135b, hsa-miR-203b-5p, hsa-miR-485-5p, hsa-miR-6807-5p, hsa-miR-6499-3p, hsa-miR-199b-3p, hsa-miR-570-3p, hsa-miR-25-3p, hsa-miR-1226-3p, hsa-miR-421, hsa-miR-5006-3p, hsa-miR-6812-5p, hsa-miR-620, hsa-miR-6834-5p, hsa-miR-6795-5p, hsa-miR-29b-2-5p, hsa-miR-301b-5p, hsa-miR-4794, hsa-miR-600, hsa-miR-3529-5p, hsa-miR-1295b-5p, hsa-miR-7109-3p, hsa-miR-4527, hsa-miR-671-5p,
hsa-miR-4643, hsa-miR-548av-3p, hsa-miR-3929, hsa-miR-4803, hsa-miR-6772-5p, hsa-miR-935, hsa-miR-4510, hsa-miR-5011-3p, hsa-miR-197-3p, hsa-miR-190b-5p, hsa-miR-524-5p, hsa-miR-17-3p, hsa-miR-296-3p, hsa-miR-4300, hsa-miR-3921, hsa-miR-608, hsa-miR-1255b-2-3p, hsa-miR-19b-3p, hsa-miR-152-3p, hsa-miR-1185-1-3p, hsa-miR-6079, hsa-miR-3126-5p, hsa-let-7f-5p, hsa-miR-1185-5p, hsa-miR-4659b-3p,
hsa-miR-525-5p, hsa-miR-6737-5p, hsa-miR-5585-5p, hsa-miR-3150b-3p, hsa-miR-30a-5p, hsa-miR-345-5p, hsa-miR-7155-3p, hsa-miR-8069, hsa-miR-32-5p, hsa-miR-6764-5p, hsa-miR-4252, hsa-miR-1236-5p, hsa-miR-4478, hsa-miR-30c-5p, hsa-miR-765, hsa-miR-372-3p, hsa-miR-1303, hsa-miR-6757-5p, hsa-miR-8064, hsa-miR-1238-3p, hsa-miR-3924, hsa-miR-1233-5p, hsa-miR-6849-3p, hsa-miR-6871-5p, hsa-miR-611,
hsa-miR-361-5p, hsa-miR-483-3p, hsa-miR-584-3p, hsa-miR-378g, hsa-miR-650, hsa-miR-3133, hsa-miR-107, hsa-miR-548k, hsa-miR-548j-5p, hsa-miR-186-3p, hsa-miR-647, hsa-miR-4717-3p, hsa-miR-6856-3p, hsa-miR-7974, hsa-miR-7705, hsa-miR-6742-5p, hsa-miR-3176, hsa-miR-7-1-3p, hsa-miR-7108-5p, hsa-miR-466, hsa-miR-130b-5p, hsa-miR-302b-3p, hsa-miR-6130, hsa-miR-182-5p, hsa-miR-378b,
hsa-miR-6749-3p, hsa-miR-8485, hsa-miR-3125, hsa-miR-4284, hsa-miR-183-5p, hsa-miR-571, hsa-miR-6858-5p, hsa-let-7f-1-3p, hsa-miR-196b-5p, hsa-miR-6880-5p, hsa-miR-513a-5p, hsa-miR-1246, hsa-miR-184, hsa-miR-548ae-5p, hsa-miR-222-5p, hsa-miR-5006-5p, hsa-miR-3922-3p, hsa-miR-486-5p, hsa-miR-8061, hsa-miR-5685, hsa-miR-6129, hsa-miR-140-3p, hsa-miR-203a-3p, hsa-miR-607, hsa-miR-4517,
hsa-miR-577, hsa-miR-6827-5p, hsa-miR-125b-2-3p, hsa-miR-4653-5p, hsa-miR-548p, hsa-miR-7112-5p, hsa-miR-4477a, hsa-miR-520c-3p, hsa-miR-5011-5p, hsa-miR-548i, hsa-miR-557, hsa-miR-153-3p, hsa-miR-7851-3p, hsa-miR-4314, hsa-miR-4296, hsa-miR-6817-3p, hsa-miR-1914-5p, hsa-miR-633, hsa-miR-4683, hsa-miR-663b, hsa-miR-1200, hsa-miR-302a-5p, hsa-miR-98-3p, hsa-miR-1233-3p, hsa-miR-1253,
hsa-miR-126-5p, hsa-miR-4460, hsa-miR-5581-5p, hsa-miR-8067, hsa-miR-5691, hsa-miR-144-3p, hsa-miR-1225-3p, hsa-miR-151a-3p, hsa-miR-7852-3p, hsa-miR-129-5p, hsa-miR-5698, hsa-miR-6511b-3p, hsa-miR-4311, hsa-miR-3123, hsa-miR-30c-2-3p, hsa-miR-8054, hsa-miR-3972, hsa-miR-302a-3p, hsa-miR-142-5p, hsa-miR-621, hsa-miR-4666b, hsa-miR-302f, hsa-miR-3190-5p, hsa-miR-6747-5p, hsa-miR-7111-5p,
hsa-miR-548ak, hsa-miR-3689a-5p, hsa-miR-93-5p, hsa-miR-6780a-5p, hsa-miR-219b-3p, hsa-miR-222-3p, hsa-miR-1244, hsa-miR-30c-1-3p, hsa-miR-1470, hsa-miR-580-3p, hsa-miR-4469, hsa-miR-4476, hsa-miR-1296-3p, hsa-miR-1343-3p, hsa-miR-6819-5p, hsa-miR-4776-3p, hsa-miR-376b-3p, hsa-miR-302d-3p, hsa-miR-363-3p, hsa-miR-216b-3p, hsa-miR-6733-5p, hsa-miR-6835-3p, hsa-miR-6780a-3p, hsa-miR-4758-3p, hsa-miR-6893-5p,
hsa-miR-4708-5p, hsa-miR-371a-5p, hsa-miR-8079, hsa-miR-454-3p, hsa-miR-3142, hsa-miR-1180-5p, hsa-miR-410-3p, hsa-miR-654-3p, hsa-miR-6765-3p, hsa-miR-6845-3p, hsa-miR-708-3p, hsa-miR-4433b-3p, hsa-miR-6808-3p, hsa-miR-2276-3p, hsa-miR-6815-5p, hsa-miR-3927-3p, hsa-miR-1324, hsa-miR-4328, hsa-miR-6841-3p, hsa-miR-548ab, hsa-miR-3153, hsa-miR-185-5p, hsa-miR-548w, hsa-let-7a-5p, hsa-miR-548c-5p,
hsa-miR-499b-5p, hsa-miR-510-3p, hsa-miR-7515, hsa-miR-615-3p, hsa-miR-92a-1-5p, hsa-miR-4473, hsa-miR-6876-5p, hsa-let-7f-2-3p, hsa-miR-3680-3p, hsa-miR-8059, hsa-miR-545-3p, hsa-miR-4251, hsa-miR-30b-5p, hsa-miR-6747-3p, hsa-miR-367-3p, hsa-miR-3681-3p, hsa-miR-7973, hsa-miR-548at-5p, hsa-miR-6791-5p, hsa-miR-4291, hsa-miR-6890-5p, hsa-miR-338-5p, hsa-miR-758-3p, hsa-miR-3688-3p, hsa-miR-153-5p,
hsa-miR-6727-3p, hsa-miR-448, hsa-miR-6728-3p, hsa-miR-4430, hsa-miR-3973, hsa-miR-4652-3p, hsa-miR-6086, hsa-miR-451b, hsa-miR-5589-5p, hsa-miR-562, hsa-miR-19b-1-5p, hsa-miR-7155-5p, hsa-miR-1299, hsa-miR-4695-5p, hsa-miR-5088-3p, hsa-miR-548a-5p, hsa-miR-422a, hsa-miR-548bb-5p, hsa-miR-519d-5p, hsa-miR-605-5p, hsa-miR-128-3p, hsa-miR-548o-5p, hsa-miR-1224-3p, hsa-miR-181a-5p, hsa-miR-1185-2-3p,
hsa-miR-516b-5p, hsa-miR-3129-5p, hsa-miR-5003-5p, hsa-miR-6799-3p, hsa-miR-516a-3p, hsa-miR-3187-5p, hsa-miR-4768-5p, hsa-miR-26b-5p, hsa-miR-548v, hsa-miR-31-5p, hsa-miR-3622a-3p, hsa-miR-3689b-3p, hsa-let-7e-5p, hsa-miR-6809-5p, hsa-miR-6856-5p, hsa-miR-604, hsa-miR-452-5p, hsa-miR-769-5p, hsa-miR-1245b-5p, hsa-miR-3154, hsa-miR-939-5p, hsa-miR-5696, hsa-miR-6870-5p, hsa-miR-1270, hsa-miR-500a-5p,
hsa-miR-4270, hsa-miR-100-5p, hsa-miR-4700-3p, hsa-miR-504-3p, hsa-miR-8062, hsa-miR-920, hsa-miR-200c-3p, hsa-miR-6754-5p, hsa-miR-3189-5p, hsa-miR-3674, hsa-miR-1276, hsa-miR-4795-3p, hsa-miR-499a-5p, hsa-miR-520a-5p, hsa-miR-5089-3p, hsa-miR-4763-3p, hsa-miR-6777-3p, hsa-miR-3180-5p, hsa-miR-6759-5p, hsa-miR-1249-5p, hsa-miR-18a-5p, hsa-miR-605-3p, hsa-miR-1343-5p, hsa-miR-761, hsa-miR-890,
hsa-miR-130a-5p, hsa-miR-4701-5p, hsa-miR-6885-5p, hsa-miR-429, hsa-miR-6831-3p, hsa-miR-29c-3p, hsa-miR-542-5p, hsa-miR-200a-3p, hsa-miR-520d-5p, hsa-miR-6877-5p, hsa-miR-3529-3p, hsa-miR-484, hsa-miR-6504-3p, hsa-let-7b-5p, hsa-miR-637, hsa-miR-192-5p, hsa-miR-5699-3p, hsa-miR-6805-5p, hsa-miR-539-3p, hsa-miR-346, hsa-miR-3192-3p, hsa-miR-4648, hsa-miR-4667-3p, hsa-miR-214-3p, hsa-miR-361-3p,
hsa-miR-889-5p, hsa-miR-548ay-5p, hsa-miR-6788-5p, hsa-miR-4778-3p, hsa-miR-4723-5p, hsa-miR-29b-3p, hsa-miR-5001-5p, hsa-miR-3680-5p, hsa-miR-101-3p, hsa-miR-9-5p, hsa-miR-3667-5p, hsa-miR-6783-5p, hsa-miR-3925-3p, hsa-miR-4664-5p, hsa-miR-519d-3p, hsa-miR-3136-3p, hsa-miR-200b-3p, hsa-miR-369-3p, hsa-miR-4654, hsa-miR-3650, hsa-miR-574-5p, hsa-miR-548as-5p, hsa-miR-424-5p, hsa-miR-708-5p, hsa-miR-514b-3p,
hsa-miR-7156-3p, hsa-miR-4690-3p, hsa-miR-324-3p, hsa-let-7i-5p, hsa-miR-383-3p, hsa-miR-6740-3p, hsa-miR-6778-5p, hsa-miR-4659a-3p, hsa-miR-4691-5p, hsa-miR-6721-5p, hsa-miR-4725-5p, hsa-miR-3689b-5p, hsa-miR-660-3p, hsa-miR-548g-3p, hsa-miR-27b-3p, hsa-miR-27b-5p, hsa-miR-7703, hsa-miR-4756-5p, hsa-miR-1538, hsa-miR-4749-3p, hsa-miR-744-5p, hsa-miR-6792-3p, hsa-miR-6739-5p, hsa-miR-6507-3p, hsa-miR-1182,
hsa-miR-7853-5p, hsa-miR-616-3p, hsa-miR-582-5p, hsa-miR-4528, hsa-miR-4659a-5p, hsa-miR-423-5p, hsa-miR-548h-5p, hsa-miR-495-3p, hsa-miR-17-5p, hsa-miR-190a-5p, hsa-miR-3679-5p, hsa-miR-150-5p, hsa-miR-140-5p, hsa-miR-375-3p, hsa-miR-382-3p, hsa-miR-7160-5p, hsa-miR-4533, hsa-miR-520f-3p, hsa-miR-3122, hsa-miR-2115-5p, hsa-let-7a-2-3p, hsa-miR-3605-5p, hsa-miR-568, hsa-miR-7845-5p, hsa-miR-548d-5p,
hsa-miR-548ao-5p, hsa-miR-3609, hsa-miR-3187-3p, hsa-miR-642b-3p, hsa-miR-2355-5p, hsa-miR-543, hsa-miR-34a-5p, hsa-miR-148b-3p, hsa-miR-4714-5p, hsa-miR-155-5p, hsa-miR-4524b-3p, hsa-miR-4500, hsa-miR-874-5p, hsa-miR-335-5p, hsa-miR-205-3p, hsa-miR-526b-3p, hsa-miR-93-3p, hsa-miR-6875-5p, hsa-miR-132-3p, hsa-miR-7152-5p, hsa-miR-20b-3p, hsa-miR-5692b, hsa-miR-4421, hsa-miR-378a-3p, hsa-miR-15b-5p,
hsa-miR-378f, hsa-miR-24-3p, hsa-miR-506-3p, hsa-miR-6081, hsa-miR-548s, hsa-miR-6859-3p, hsa-miR-1226-5p, hsa-miR-564, hsa-miR-4537, hsa-miR-548aq-5p, hsa-miR-134-3p, hsa-miR-6779-3p, hsa-miR-4795-5p, hsa-miR-548am-5p, hsa-miR-30b-3p, hsa-miR-4743-3p, hsa-miR-138-5p, hsa-miR-6823-5p, hsa-miR-609, hsa-miR-4316, hsa-miR-1976, hsa-miR-4286, hsa-miR-4755-5p, hsa-miR-4716-3p, hsa-miR-6716-5p,
hsa-miR-4735-5p, hsa-miR-4493, hsa-miR-342-3p, hsa-miR-3131, hsa-miR-4739, hsa-miR-1915-3p, hsa-miR-3121-3p, hsa-miR-15a-3p, hsa-miR-3934-5p, hsa-miR-1305, hsa-miR-4668-3p, hsa-miR-4728-5p, hsa-miR-6777-5p, hsa-miR-376a-5p, hsa-miR-6508-5p, hsa-miR-6789-5p, hsa-miR-665, hsa-miR-216a-3p, hsa-miR-92a-3p, hsa-miR-4325, hsa-miR-6865-5p, hsa-miR-18b-5p, hsa-miR-6750-5p, hsa-miR-152-5p, hsa-let-7a-3p,
hsa-miR-6802-3p, hsa-miR-339-5p, hsa-miR-149-3p, hsa-miR-503-5p, hsa-miR-548ad-5p, hsa-miR-208a-3p, hsa-miR-627-3p, hsa-miR-6833-3p, hsa-miR-6726-5p, hsa-miR-4471, hsa-miR-1225-5p, hsa-miR-4278, hsa-miR-95-5p, hsa-miR-4524a-3p, hsa-let-7g-5p, hsa-miR-125b-5p, hsa-miR-877-3p, hsa-miR-581, hsa-miR-6515-5p, hsa-miR-7978, hsa-miR-4679, hsa-miR-6796-5p, hsa-miR-670-5p, hsa-miR-520b-3p, hsa-miR-6883-5p,
hsa-miR-4743-5p, hsa-miR-6511a-5p, hsa-miR-762, hsa-miR-29a-5p, hsa-miR-587, hsa-miR-4768-3p, hsa-miR-26b-3p, hsa-miR-3913-5p, hsa-miR-181c-3p, hsa-miR-22-3p, hsa-miR-4455, hsa-miR-3913-3p, hsa-miR-5197-3p, hsa-miR-1202, hsa-miR-4433b-5p, hsa-miR-561-3p, hsa-miR-4778-5p, hsa-miR-6808-5p, hsa-miR-5692a, hsa-miR-187-5p, hsa-miR-3157-5p, hsa-miR-6511a-3p, hsa-miR-3161, hsa-miR-6768-5p, hsa-miR-4755-3p,
hsa-miR-6889-5p, hsa-miR-324-5p, hsa-miR-548ah-5p, hsa-miR-544a, hsa-miR-4262, hsa-miR-6885-3p, hsa-miR-6889-3p, hsa-miR-1321, hsa-miR-6778-3p, hsa-miR-1910-3p, hsa-miR-181b-5p, hsa-miR-4668-5p, hsa-miR-4718, hsa-miR-4524a-5p, hsa-miR-4796-3p, hsa-miR-362-5p, hsa-miR-6756-3p, hsa-miR-7844-5p, hsa-miR-1264, hsa-miR-3667-3p, hsa-miR-6769a-3p, hsa-miR-5699-5p, hsa-miR-379-5p, hsa-miR-4675, hsa-miR-6762-3p,
hsa-miR-559, hsa-miR-4659b-5p, hsa-miR-4287, hsa-miR-496, hsa-miR-3916, hsa-miR-3935, hsa-miR-26a-5p, hsa-miR-3179, hsa-miR-1273h-5p, hsa-miR-4269, hsa-miR-6824-5p, hsa-miR-2116-3p, hsa-miR-193a-3p, hsa-miR-4652-5p, hsa-miR-4294, hsa-miR-4769-5p, hsa-miR-219a-1-3p, hsa-miR-4265, hsa-miR-4745-3p, hsa-miR-378c, hsa-miR-6772-3p, hsa-miR-362-3p, hsa-miR-103b, hsa-miR-4677-3p, hsa-miR-202-3p,
hsa-miR-7109-5p, hsa-miR-489-3p, hsa-miR-215-5p, hsa-miR-224-5p, hsa-miR-3170, hsa-miR-221-3p, hsa-miR-6822-5p, hsa-miR-1279, hsa-miR-520g-3p, hsa-miR-4733-3p, hsa-miR-3941, hsa-miR-4753-3p, hsa-miR-328-5p, hsa-miR-137-3p, hsa-miR-4738-3p, hsa-miR-340-5p, hsa-miR-1825, hsa-miR-5590-3p, hsa-miR-378h, hsa-miR-374a-5p, hsa-miR-194-3p, hsa-miR-6794-5p, hsa-miR-32-3p, hsa-miR-548ax, hsa-miR-506-5p,
hsa-miR-6742-3p, hsa-miR-4288, hsa-miR-3120-3p, hsa-let-7b-3p, hsa-miR-645, hsa-miR-5000-3p, hsa-miR-5585-3p, hsa-miR-4741, hsa-miR-4772-3p, hsa-miR-8076, hsa-miR-3614-5p, hsa-miR-4642, hsa-miR-5010-3p, hsa-miR-544b, hsa-miR-6722-3p, hsa-miR-3148, hsa-miR-6715a-3p, hsa-miR-6784-3p, hsa-miR-106b-5p, hsa-miR-3613-3p, hsa-miR-141-3p, hsa-miR-6074, hsa-miR-1245a, hsa-miR-4524b-5p, hsa-miR-20b-5p,
hsa-miR-1301-3p, hsa-miR-590-3p, hsa-miR-6859-5p, hsa-miR-3619-5p, hsa-miR-5583-3p, hsa-miR-670-3p, hsa-miR-2467-3p, hsa-miR-6867-5p, hsa-miR-376a-3p, hsa-miR-5571-5p, hsa-miR-23c, hsa-miR-3151-3p, hsa-miR-8055, hsa-miR-498-5p, hsa-miR-4257, hsa-miR-3671, hsa-miR-3689c, hsa-miR-23a-3p, hsa-miR-1261, hsa-miR-3612, hsa-miR-4782-5p, hsa-miR-3926, hsa-miR-130a-3p, hsa-miR-4670-3p, hsa-miR-3177-5p,
hsa-miR-3689a-3p, hsa-miR-1184, hsa-miR-4422, hsa-miR-3611, hsa-miR-4689, hsa-miR-5580-3p, hsa-miR-885-5p, hsa-miR-8063, hsa-miR-4522, hsa-miR-6734-3p, hsa-miR-6748-5p, hsa-miR-1297, hsa-miR-6773-3p, hsa-miR-6503-3p, hsa-miR-5582-5p, hsa-miR-378a-5p, hsa-miR-10b-5p, hsa-miR-5591-5p, hsa-miR-612, hsa-miR-4731-5p, hsa-miR-5584-5p, hsa-miR-6090, hsa-miR-6165, hsa-miR-19a-3p, hsa-miR-300,
hsa-miR-214-5p, hsa-miR-185-3p, hsa-miR-34b-3p, hsa-miR-6873-5p, hsa-miR-6834-3p, hsa-let-7d-5p, hsa-miR-4639-3p, hsa-miR-7110-3p, hsa-miR-3149, hsa-miR-4297, hsa-miR-514a-3p, hsa-miR-6776-5p, hsa-miR-181c-5p, hsa-miR-6511b-5p, hsa-miR-6753-3p, hsa-miR-6516-5p, hsa-miR-5692c, hsa-miR-4492, hsa-miR-548l, hsa-miR-6887-3p, hsa-miR-548ar-5p, hsa-miR-98-5p, hsa-miR-223-3p, hsa-miR-769-3p

microRNA set: nuclear receptor coactivator activity (GO:0030374)
